Organism: Drosophila melanogaster
Source: Gene Ontology annotations
Aspect: biological process
Evidence codes: IDA direct assay; IEA electronic annotation; IMP mutant phenotype

Genes annotated directly (4):
- dap (dacapo): involved in, IDA PMID:8980229; IDA PMID:8980230
- mTor (mechanistic Target of rapamycin): involved in, IEA
- Myt1 (Myt1): involved in, IMP PMID:12072468
- RecQ5 (RecQ5 helicase): involved in, IMP PMID:17157839

Further genes annotated to more specific terms (62):
- ase (asense)
- Aven (Apoptosis and caspase activation inhibitor)
- B52 (B52)
- brm (brahma)
- Bub1 (Bub1 kinase)
- Bub3 (Bub3)
- BubR1 (Bub1-related kinase)
- Capr (Caprin)
- Cdc7 (Cdc7 kinase)
- Cdk1 (Cyclin-dependent kinase 1)
- CG10177 (uncharacterized protein)
- CG10336 (uncharacterized protein)
- CG11839 (uncharacterized protein)
- CG15602 (uncharacterized protein)
- CG43295 (uncharacterized protein)
- CG5181 (uncharacterized protein)
- CHES-1-like (Checkpoint suppressor 1-like)
- chif (chiffon)
- Chro (Chromator)
- Claspin (claspin)
- CycG (Cyclin G)
- Dsor1 (Downstream of raf1)
- E2f2 (E2F transcription factor 2)
- Egfr (Epidermal growth factor receptor)
- Fancd2 (Fancd2)
- Fmr1 (Fragile X messenger ribonucleoprotein 1)
- grp (grapes)
- Hus1-like (Hus1-like)
- Iml1 (Increased minichromosome loss 1)
- l(2)dtl (lethal-(2)-denticleless)
- lok (loki)
- Mad (Mothers against dpp)
- Mad1 (Mitotic arrest-deficient 1)
- mad2 (mad2)
- mei-41 (meiotic 41)
- Mgtor (Megator)
- mir-252 (mir-252 stem loop)
- Mnn1 (Menin 1)
- mor (moira)
- Mps1 (Monopolar spindle 1)
- mre11 (meiotic recombination 11)
- mus101 (mutagen-sensitive 101)
- mus304 (mutagen-sensitive 304)
- mus81 (mus81)
- nbs (nbs)
- Nprl2 (Nitrogen permease regulator-like 2)
- Rad17 (Rad17)
- Rbf (Retinoblastoma-family protein)
- Rbf2 (Retinoblastoma-family protein 2)
- Rif1 (Rap1 interacting factor 1)
- rod (rough deal)
- smo (smoothened)
- Sos (Son of sevenless)
- Spindly (spindly)
- Tctp (Translationally controlled tumor protein)
- tefu (telomere fusion)
- trbl (tribbles)
- Wee1 (Wee1 kinase)
- Xpd (Xeroderma pigmentosum D)
- Z600 (Z600)
- Zw10 (Zeste-white 10)
- Zwilch (zwilch)

GO term: negative regulation of mitotic cell cycle
Any process that stops, prevents or reduces the rate or extent of progression through the mitotic cell cycle.
Identifier: GO:0045930
Synonyms: down regulation of progression through mitotic cell cycle; down-regulation of progression through mitotic cell cycle; downregulation of progression through mitotic cell cycle; negative regulation of mitotic cell cycle progression; negative regulation of progression through mitotic cell cycle
Parent terms: is a regulation of mitotic cell cycle; is a negative regulation of cell cycle
Regulates: negatively regulates mitotic cell cycle
Child terms with annotated genes: mitotic cell cycle checkpoint signaling (40); negative regulation of mitotic nuclear division (15); negative regulation of mitotic cell cycle, embryonic (2); cell cycle switching, mitotic to meiotic cell cycle (4); negative regulation of mitotic cell cycle phase transition (53)
